microRNA set: mir-378 2
Species: Homo sapiens
Database: miEAA, miRBase Family precursor

microRNAs (1):
hsa-mir-378j
